Organism: Homo sapiens
Source: Human Reference Atlas ASCT+B tables
Organ: lung

Gene markers (8):
- ASCL1 (achaete-scute family bHLH transcription factor 1)
- CALCA (calcitonin related polypeptide alpha)
- CDH1 (cadherin 1)
- CHGA (chromogranin A)
- ELF3 (E74 like ETS transcription factor 3)
- EPCAM (epithelial cell adhesion molecule)
- FXYD3 (FXYD domain containing ion transport regulator 3)
- GRP (gastrin releasing peptide)

Protein markers (4):
- GRP (gastrin releasing peptide)
- CALCA (calcitonin related polypeptide alpha)
- NRXN1 (neurexin 1)
- CDH18 (cadherin 18)

Cell type: neuroendocrine cell of epithelium of lobar bronchus, lung
Located in: lobar bronchial epithelium
